microRNA set: Tspyl2
Species: Mus musculus
Database: miEAA, miRTarBase mature

microRNAs (2):
mmu-miR-19b-3p, mmu-miR-301b-3p
